Organism: Danio rerio
Source: ZFIN single-gene phenotypes, by affected structure or process
Aspect: biological process

Genes whose perturbation gives this phenotype (3):
- daam1a: (process quality) WT + MO2-daam1a ZDB-PUB-130927-28
- kctd12.2 (potassium channel tetramerization domain containing 12, tandem duplicate 2): (process quality) kctd12.2<fh312/fh312> (AB) ZDB-PUB-110713-37
- ulk2 (unc-51 like autophagy activating kinase 2): (process quality) AB + MO2-ulk2 ZDB-PUB-110713-37

Phenotype: regulation of dendrite morphogenesis
Any process that modulates the frequency, rate or extent of dendrite morphogenesis.
Identifier: GO:0048814
Parent terms: is a regulation of anatomical structure morphogenesis; is a regulation of dendrite development
Regulates: regulates dendrite morphogenesis
